# kinetochore organization

Organism: Candida albicans SC5314
Source: Gene Ontology annotations
Aspect: biological process
Evidence codes: IBA biological aspect of ancestor

A process that is carried out at the cellular level which results in the assembly, arrangement of constituent parts, or disassembly of the kinetochore, a multisubunit complex that is located at the centromeric region of DNA and provides an attachment point for the spindle microtubules.

Genes annotated directly (1):
- NUF2 (kinetochore-associated Ndc80 complex subunit): involved in, IBA

Further genes annotated to more specific terms (17):
SGO1 CAALFM_CR10180WA POL2 HTA3 ORC4 MCM2 ARP8 STH1 CAALFM_C406450WA HHT21 CSE4 CHL4 SCM3 HHT1 INO80 MTW1 CAALFM_C104490WA

Identifier: GO:0051383
Synonyms: kinetochore organisation
Parent terms: is a chromosome organization
Child terms with annotated genes: kinetochore assembly (17)
